LINC00955
Homo sapiens, miEAA, miRTarBase mature

microRNAs (9):
- hsa-miR-448
- hsa-miR-6867-5p
- hsa-miR-502-3p
- hsa-miR-501-3p
- hsa-miR-586
- hsa-miR-190a-3p
- hsa-miR-4666a-5p
- hsa-miR-675-3p
- hsa-miR-5011-5p
